Set: Lake Et al.Science.In8:Brain
Species: Homo sapiens
Database: Enrichr library CellMarker Augmented 2021
Set type: marker genes of a cell type
Resource: http://biocc.hrbmu.edu.cn/CellMarker/

Genes (98):
ANLN, ARHGEF16, AURKB, BIRC5, BUB1, BUB1B, CBX2, CCNA2, CCNB1, CCNB2, CCNO, CCT2, CCT3, CCT5, CCT6A, CDC20, CDC25A, CDC25C, CDC45, CDC6, CDCA2, CDCA5, CDCA8, CDK1, CDKN3,
CENPA, CENPF, CENPU, CEP55, CKMT1A, CKMT1B, CKS1B, CTSV, DEPDC1, DEPDC1B, DLGAP5, DNAAF3, DNMT3B, DSCC1, DSG2, ECT2, EFNA3, EI24, EPCAM, EXO1, HJURP, HMGB3, HMMR, IGSF3, IQGAP3,
KIF20A, KIF23, KIF2C, KIF4A, KIFC1, KLK8, KPNA2, MAD2L1, MAPK15, MCIDAS, MCM4, MELK, MEX3A, MND1, NEK2, NKX1-2, NMU, NUF2, NUP62CL, PAICS, PAX9, PBK, PDCL2, PKMYT1, PKP3,
PLK1, PLK4, PRC1, PTTG1, RAC3, RACGAP1, RAD54L, RHOV, RRM1, SACK1D, SAPCD2, SP6, SPTBN2, TICRR, TOP2A, TPX2, TRIP13, TROAP, TTK, UBE2T, ZIC2, ZNF887P, ZWINT
